# PMC2677552 F3

Organism: Homo sapiens
Source: Enrichr library PFOCR Pathways 2023
Set type: genes read from a pathway figure of a published paper
Resource: https://pfocr.wikipathways.org/

Genes (11):
- CYP19A1 (cytochrome P450 family 19 subfamily A member 1)
- CYP2B10
- CYP2B6 (cytochrome P450 family 2 subfamily B member 6)
- CYP2C19 (cytochrome P450 family 2 subfamily C member 19)
- CYP2C65
- CYP2C66
- CYP2C9 (cytochrome P450 family 2 subfamily C member 9)
- CYP2D6 (cytochrome P450 family 2 subfamily D member 6 (gene/pseudogene))
- CYP3A4 (cytochrome P450 family 3 subfamily A member 4)
- ESR2 (estrogen receptor 2)
- HSD17B1 (hydroxysteroid 17-beta dehydrogenase 1)

Study: PMC2677552
